tetraamelia syndrome 1
Rattus norvegicus, Rat Genome Database disease ontology annotations

A tetraamelia syndrome characterized by complete limb agenesis without defects of scapulae or clavicles that has material basis in homozygous or compound heterozygous mutation in WNT3 on chromosome 17q21.31-q21.32.

Identifier: DOID:0112192
Synonyms: TETAMS1; Tetra-Amelia Autosomal Recessive; Tetraamelia, Autosomal Recessive; tetra-amelia syndrome 1; tetraamelia syndrome, autosomal recessive; WNT3-RELATED CONDITION
Parent terms: is a autosomal recessive disease; is a tetraamelia syndrome
Evidence codes: ISO sequence orthology

Genes annotated directly (1):
- Wnt3 (Wnt family member 3): ISO from CTD; ISO from OMIM
